MAP2K2 (Homo sapiens): relations recorded in MSigDB transcription factor motif sets

MAP2K2 has its expression controlled by NRF1; TFAP2A; TFAP2C.